Organism: Homo sapiens
Source: Enrichr library BioPlanet 2019
Set type: genes taking part in a curated pathway
Resource: https://tripod.nih.gov/bioplanet/

Genes (45):
- ADAR (adenosine deaminase RNA specific)
- BDP1 (BDP1 general transcription factor IIIB subunit)
- BRF1 (BRF1 general transcription factor IIIB subunit)
- BRF2 (BRF2 general transcription factor IIIB subunit)
- GTF3A (general transcription factor IIIA)
- GTF3C1 (general transcription factor IIIC subunit 1)
- GTF3C2 (general transcription factor IIIC subunit 2)
- GTF3C3 (general transcription factor IIIC subunit 3)
- GTF3C4 (general transcription factor IIIC subunit 4)
- GTF3C5 (general transcription factor IIIC subunit 5)
- LZTS1 (leucine zipper tumor suppressor 1)
- MATR3 (matrin 3)
- NFIA (nuclear factor I A)
- NFIB (nuclear factor I B)
- NFIC (nuclear factor I C)
- NFIX (nuclear factor I X)
- NONO (non-POU domain containing octamer binding)
- NR3C1 (nuclear receptor subfamily 3 group C member 1)
- POLR1C (RNA polymerase I and III subunit C)
- POLR1D (RNA polymerase I and III subunit D)
- POLR2E (RNA polymerase II, I and III subunit E)
- POLR2F (RNA polymerase II, I and III subunit F)
- POLR2H (RNA polymerase II, I and III subunit H)
- POLR2K (RNA polymerase II, I and III subunit K)
- POLR2L (RNA polymerase II, I and III subunit L)
- POLR3A (RNA polymerase III subunit A)
- POLR3B (RNA polymerase III subunit B)
- POLR3C (RNA polymerase III subunit C)
- POLR3D (RNA polymerase III subunit D)
- POLR3E (RNA polymerase III subunit E)
- POLR3F (RNA polymerase III subunit F)
- POLR3G (RNA polymerase III subunit G)
- POLR3GL (RNA polymerase III subunit GL)
- POLR3H (RNA polymerase III subunit H)
- POLR3K (RNA polymerase III subunit K)
- POU2F1 (POU class 2 homeobox 1)
- SFPQ (splicing factor proline and glutamine rich)
- SNAPC1 (small nuclear RNA activating complex polypeptide 1)
- SNAPC2 (small nuclear RNA activating complex polypeptide 2)
- SNAPC3 (small nuclear RNA activating complex polypeptide 3)
- SNAPC4 (small nuclear RNA activating complex polypeptide 4)
- SNAPC5 (small nuclear RNA activating complex polypeptide 5)
- SSB (small RNA binding exonuclease protection factor La)
- TBP (TATA-box binding protein)
- ZNF143 (zinc finger protein 143)

Gene set: RNA polymerase III transcription
